Organism: Caenorhabditis elegans
Source: Gene Ontology annotations
Aspect: molecular function
Evidence codes: IBA biological aspect of ancestor; NAS non-traceable author statement

Genes annotated directly: enables, IBA (11):
dop-1, dop-2, dop-4, dop-5, dop-6, octr-1, ser-3, ser-6, ser-7, tag-89, tyra-3

Complexes and other annotated entities (1):
- GABA-B receptor complex: enables, NAS PMID:18614679

Further genes annotated to more specific terms (55):
- acr-10
- acr-11
- acr-14
- acr-15
- acr-16
- acr-17
- acr-18
- acr-19
- acr-2
- acr-21
- acr-25
- acr-3
- acr-6
- acr-7
- acr-8
- acr-9
- cup-4 (Acetylcholine receptor-like protein cup-4)
- dop-3
- eat-2
- exp-1
- gab-1
- gar-1
- gar-2
- gar-3
- glr-1
- glr-2
- glr-3
- glr-4
- glr-5
- glr-6
- glr-7
- goa-1 (Guanine nucleotide-binding protein G(o) subunit alpha)
- lev-1
- lev-8
- lgc-20 (Neurotransmitter-gated ion-channel ligand-binding domain-containing protein)
- lgc-21 (Neurotransmitter-gated ion-channel ligand-binding domain-containing protein)
- lgc-22 (ShKT domain-containing protein)
- lgc-25 (Acetylcholine receptor-like protein cup-4)
- lgc-26 (Acetylcholine receptor-like protein cup-4)
- lgc-27 (Neurotransmitter-gated ion-channel ligand-binding domain-containing protein)
- lgc-34 (Neurotransmitter-gated ion-channel ligand-binding domain-containing protein)
- lgc-35
- lgc-36 (Ligand-Gated ion Channel)
- lgc-37 (Ligand-Gated ion Channel)
- lgc-38
- lgc-4 (Ligand-gated ion channel 4)
- lgc-43 (Neurotransmitter-gated ion-channel ligand-binding domain-containing protein)
- mod-1 (Serotonin-gated chloride channel mod-1)
- nmr-2
- npr-3
- pbo-5 (Proton-gated ion channel subunit pbo-5)
- pbo-6 (Proton-gated ion channel subunit pbo-6)
- unc-29
- unc-38
- unc-63

GO term: neurotransmitter receptor activity
Combining with a neurotransmitter and transmitting the signal to initiate a change in cell activity.
Identifier: GO:0030594
Parent terms: is a signaling receptor activity
Child terms with annotated genes: transmitter-gated channel activity (48); postsynaptic neurotransmitter receptor activity (40); G protein-coupled neurotransmitter receptor activity (5)
